# abnormal spinal cord commissure morphology

Organism: Mus musculus
Source: Mouse Genome Informatics, Mammalian Phenotype annotations of single-gene genotypes

any structural anomaly of any of the nerve fiber tracts that span the midline of the spinal cord

Genes whose perturbation gives this phenotype (1):
- Shank3 (SH3 and multiple ankyrin repeat domains 3): Shank3<tm2.2Yhj>/Shank3<tm2.2Yhj> PMID:27161151

Further genes annotated to more specific terms (3):
B4gat1, Crppa, Ntn1

Identifier: MP:0009694
Parent terms: is a abnormal nervous system tract morphology; is a abnormal spinal cord morphology
Child terms with annotated genes: abnormal spinal cord ventral commissure morphology (3)
